RER1
Homo sapiens, miEAA, miRTarBase mature

microRNAs (19):
- hsa-miR-5687
- hsa-miR-4738-3p
- hsa-miR-324-5p
- hsa-miR-1256
- hsa-miR-5588-5p
- hsa-miR-4496
- hsa-miR-548b-3p
- hsa-miR-4708-5p
- hsa-miR-3925-3p
- hsa-miR-1825
- hsa-miR-4799-3p
- hsa-miR-199a-5p
- hsa-miR-199b-5p
- hsa-miR-484
- hsa-miR-143-3p
- hsa-miR-766-3p
- hsa-miR-4720-5p
- hsa-miR-4770
- hsa-miR-6088
